PRDM16 (PR/SET domain 16)
Homo sapiens, ChEA3 tissue library, lung

Content: genes co-expressed with the factor in samples of this tissue

Co-expressed genes (300):
PPP1R13B, TMPRSS2, CACNA2D2, MUC1, PLXNA2, ATP11A, GATA6, CGNL1, TNS1, SUSD2, ADGRF5, CLDN18, RERE, C1orf116, PDZD2, SLC34A2, UNC13B, USP54, SFTA3, FAM184A, TLE2, FHDC1, SLC26A9, AXIN2, AFDN,
MAGI1, RGL3, DAAM2, CACHD1, RAB11FIP1, LMO7, EPB41L5, ABCA3, CYP2B7P, ATP13A4, ITPR3, CASZ1, RHOBTB2, NHSL1, CPAMD8, LMTK1, COL4A3, WSB1, NEDD4L, TMEM63B, SRRM2, NR3C2, MEGF6, ZDHHC11B, TNS2,
HLF, DUOX1, ARFGEF3, SHROOM4, KIAA0319L, SLC15A2, GAB1, MTARC2, TPPP, ECHDC2, PLA2G4F, MYO5C, NKD1, CTSH, LAMP3, TMEM125, NPNT, NDNF, CLIC5, MAGI3, SELENBP1, RASGRF1, RALGPS1, PRKCZ, CRY2,
SECISBP2L, ANKRD6, ENTREP1, SPRY4, PLXND1, IFT140, PARM1, COBLL1, NOD1, NKX2-1, SNX25, FAM20A, TDRD10, NAPSA, ZMAT1, SFTPD, LPCAT1, RBMS2, ACSS3, DRAM1, EMP2, SNED1, DLC1, ARHGAP31, ANOS1,
IRX2, RPS6KA2, AQP4, ALPK3, GPD1L, FRY, ABCC6, ACADL, ESRP2, SLC39A8, VWA2, SH3YL1, PNPLA7, NOTCH4, ARHGEF2, KIAA1217, FOXP4, TCEA3, LARP4B, RALGAPA2, TAPT1, CABLES1, SORBS1, RBPMS, AHCYL2,
RAPGEF5, IL6R, DOCK6, FNIP2, MMP28, SYT15, VEGFA, STEAP4, GPC4, NEBL, CLIC6, ATP2C2, LIMD1, WWC2, SFTPA2, LGI3, ADAMTSL2, SACK1E, WWC3, SNX30, OCLN, ANKRD29, CALCOCO1, CRTAC1, LRRK2,
ATF7, PTPN21, CECR2, NPR1, STXBP1, ZBTB4, TBX4, SH3D19, CFLAR, MECOM, CD302, TMEM63A, SYNPO, TSPAN13, DDX17, ROS1, DHCR24, UBL3, CADPS2, SELENOP, SNX1, CYBRD1, RBM6, ABCA8, SFTPA1,
AFF1, DOCK4, GOLGA8A, MYO15B, ELAPOR2, ADGRD1, ARHGAP44, LRRN4, SIK2, SHANK3, DTX4, SHANK2, HSD17B6, ARMCX4, DPYSL2, MYO1D, RAB17, GABBR1, CDK18, ACE, WIF1, KMT2D, ARHGEF26, MGRN1, TANC1,
FGD5, CNTN6, ARRB1, TMEM163, SORBS2, DENND3, MARF1, CREBBP, IRX3, LRRC36, CIRBP, MGAT3, SHE, FGD4, CNKSR1, RUNX1, FLRT3, ERG, FOXA2, ZFP36L1, SCNN1B, PREX2, PIGR, LRP2BP, RNPC3,
DYRK1A, KIAA0408, BCAM, DOCK9, HSD17B4, KLF13, SPIDR, SORT1, RBM33, GSAP, GOLGA6L9, WDR91, NRBP2, NBEAL2, ARGLU1, NEDD9, EP300, TCF7L2, SPATA6, FGFR2, ZNF385B, RTKN2, RNF180, TRIM8, ZNF423,
C3, NEIL1, EFCC1, ARAP1, CLCN6, PTPN13, ACACB, STAT3, CAPN8, CBX7, SPRING1, LIMCH1, AQP1, LRIG1, ARHGEF17, ZNF662, SKI, HID1, ABI3BP, IRX5, SGMS2, RNF145, AKAP13, C4BPA, SESTD1,
SLC5A9, ALS2CL, MAP3K6, N4BP1, SLC25A27, UTRN, ANKS1A, APLP2, ARSD, NUMA1, TSPAN12, STARD9, AP000347.2, WDTC1, GANC, TNXB, EPAS1, KANSL1L, ETV1, CDKL2, ZNF608, MICAL2, SLCO4C1, WNK1, MT-ND6
